Relations of Homo sapiens NXN in MSigDB transcription factor motif sets, through Pathway Commons

NXN has its expression controlled by CEBPA; FOXO3; FOXO4; LEF1; SOX9; SP1.